# tricuspid valve formation

Organism: Rattus norvegicus
Source: Gene Ontology annotations
Aspect: biological process
Evidence codes: IEA electronic annotation; ISO sequence orthology

The developmental process pertaining to the initial formation of the tricuspid valve from unspecified parts. This process begins with the specific processes that contribute to the appearance of the discrete structure and ends when the structural rudiment is recognizable.

Genes annotated directly (3):
- Zfpm1 (zinc finger protein, multitype 1): involved in, IEA; ISO
- Hey2 (hes-related family bHLH transcription factor with YRPW motif 2): acts upstream of or within, ISO
- Zfpm2 (zinc finger protein, multitype 2): involved in, IEA

Identifier: GO:0003195
Parent terms: is a atrioventricular valve formation; part of tricuspid valve morphogenesis
